# PMC7455496-aaz7809 Table S2.xlsx-down Genes Upon coculture-TCR CD8

Organism: Homo sapiens
Source: Enrichr library Rummagene signatures
Set type: gene sets mined from supplementary tables of open-access papers
Resource: https://rummagene.com/

Labelled down (346):
TOMM5, MAP1LC3B, TARS1, TUBGCP4, EVL, PDE7A, ESF1, AGGF1, SOD2, CCR7, STK10, DOCK10, PSMD11, SETD5, CASP3, ACTR1A, POLR2G, TIPE2, RPL34, PTK2B, NFKB1, AKTIP, PHF20L1, CISD2, NDUFA10,
SNRPN, RPS10, TRAPPC3, CYTIP, LAPTM5, MID1IP1, LIMD2, ZCCHC9, RBMS1, NDUFS2, RPS15A, TRIM13, MTRFR, RASSF5, ZNF655, RNF10, NCF1, MARCKSL1, CTCF, APOBEC3H, RDH11, GNPTAB, SNURF, SNAPIN, TOMM7,
APOBEC3G, ENO2, MRPL35, MT1X, DDX41, MRFAP1L1, EI24, RNF34, UBQLN1, MTIF3, FLI1, NME1-NME2, NOAZFP, TSPAN14, TMEM60, UBE2J2, RPL38, ATG101, SACM1L, MAPK1IP1L, GIMAP6, LIMS1, CHURC1, NME2P1, IPO7,
VCF1, CASP5, RCSD1, SIRAL2, MPHOSPH8, NCF1B, FAM107B, IKZF1, EIF4E, RBM12, RESF1, MRPL32, ANKRD11, CD2BP2, ITK, STK24, PPP1R11, ANKRD12, MRPS6, NUDT2, STRAP, PRMT2, COMMD8, CASP2, PGAP6,
PAK1, GOPC, FAM78A, RGS10, GLG1, NME2, CD247, MYO1F, UBTF, REEP5, UBC, PPP1R10, SMAP2, TTC1, ABI3, SLC52A2, RCAN3, CCM2, ITGAE, MRPL15, ZMAT3, FNBP1, YY1, DNAJC1, SASH3,
PPP4R2, TIAM1, GIMAP4, OCIAD2, MCRS1, MGAT2, NABP1, CLTC, ZC3H13, GPR171, APOBEC3D, NARS1, MTCH1, IKBIP, MCM2, MAVS, GALNT6, MCUB, TUSC2, ELOVL5, DYNC1I2, RALA, FARSA, EPM2AIP1, GPANK1,
PRPF40A, APOLD1, RHOF, IL2RB, SLA2, WBP4, SLC38A1, STING1, ATP6V1E1, KRCC1, MED28, GTF2F2, CMC2, SUSD3, RPN1, PRKCSH, PRDM1, RPP25L, GMPS, FBLN5, DCK, MBP, MAPRE1, RBM38, ATP6V0E1,
PHF23, DDX23, TSEN54, COA8, DDOST, USF2, RBL2, PTRHD1, MPC1, CASP8AP2, GIMAP7, DFFA, SPIN1, ARHGEF2, PWP1, STXBP2, TGS1, NMT1, RPS21, MPRIP, MGME1, THOC3, CYTH4, ZCCHC17, FBXO22,
ARHGAP45, IFNAR2, VPS4B, PTPRC, PFDN5, TNFRSF1A, APIP, ATP6V0D1, SLC7A1, SMAD2, ANKRD13D, POLE3, BOLA1, SAR1A, MAP1LC3B2, MT2A, HNRNPUL1, RPA1, APOBEC3B, PAFAH1B1, RASGRP1, NIFK, CYB5R3, WTAP, NCKAP1L,
KLHDC3, LITAF, MAF1, DHX36, ADCY7, G3BP1, SIKE1, AMDHD2, TRNAU1AP, VPS26C, CARS1, PBDC1, RUNX3, DCAF12, CDKN1A, UQCR11, FAM50A, FNTA, SUN2, SLC2A14, TMCO1, MSMO1, ORAI2, GIMAP1, GABARAPL2,
DDX18, SLC2A3, EIF3J, IL16, GSPT1, ATP13A2, SRSF11, CARD19, SLC52A1, FADD, RPL39, EVI2A, FYB1, SND1, RTN3, PANK2, RFC1, SUGP2, PURA, TMEM106B, MRFAP1, ADD1, ABHD14B, MPLKIP, RAB2A,
CACYBP, NCF1C, ASXL2, WIPI1, MCM6, PLEKHO1, MRPS18B, PRPF31, SMIM15, PRPF6, CLEC2D, SPNS3, SELPLG, PAIP2, RNASET2, PREX1, TMEM179B, MCMBP, TAB2, CMTM3, VAPA, PPP1R16B, NDFIP2, MPV17, PHIP,
NSRP1, NFATC2, LCMT1, RBM6, RSBN1L, UBE2R2, LRRN3, VEGFB, UXS1, ITGAL, TMEM204, MFAP1, PCSK7, NAA50, RSL24D1, SNW1, CASP4, CAPRIN1, TPP1, ZFP36L2, VPS35, TMEM258, NIPBL, GNL3, PTTG1IP,
UBE2B, TBC1D2B, KLF13, RAB14, RHOH, CXCR6, MAST4, BACH2, ABCF1, SYNE2, SRM, SUMF2, OSBPL8, PLEKHB2, MTX1, TRIM27, RINL, APOBEC3F, RAB33A, CTSD, NAP1L4

Study: PMC7455496
